# RNA helicase activity

Organism: Macaca mulatta
Source: Gene Ontology annotations
Aspect: molecular function
Evidence codes: IBA biological aspect of ancestor; IEA electronic annotation

Unwinding of an RNA helix, driven by ATP hydrolysis.

Genes annotated directly: enables, IEA; IBA (24):
- DDX59 (DEAD-box helicase 59)
- DDX18 (DEAD-box helicase 18)
- DDX25 (DEAD-box helicase 25)
- DDX3X (DEAD-box helicase 3 X-linked)
- LOC709576 (ATP-dependent RNA helicase DDX19B)
- DDX42 (DEAD-box helicase 42)
- EIF4A2 (eukaryotic translation initiation factor 4A2)
- DDX39B (DExD-box helicase 39B)
- EIF4A3 (eukaryotic translation initiation factor 4A3)
- DDX10 (DEAD-box helicase 10)
- DHX30 (DExH-box helicase 30)
- DDX46 (DEAD-box helicase 46)
- DDX51 (DEAD-box helicase 51)
- DDX20 (DEAD-box helicase 20)
- DDX54 (DEAD-box helicase 54)
- G3BP1 (G3BP stress granule assembly factor 1)
- DDX50 (DExD-box helicase 50)
- DDX3Y (DEAD-box helicase 3 Y-linked)
- SNRNP200 (small nuclear ribonucleoprotein U5 subunit 200)
- EIF4A1 (eukaryotic translation initiation factor 4A1)
- DDX52 (DExD-box helicase 52)
- DDX49 (DEAD-box helicase 49)
- DDX41 (DEAD-box helicase 41)
- DDX31 (DEAD-box helicase 31)

Genes annotated directly: enables, IBA; IEA (18):
- A0A1D5QAL8
- A0A5F7ZQY8
- DDX1 (DEAD-box helicase 1)
- DDX24 (DEAD-box helicase 24)
- DDX27 (DEAD-box helicase 27)
- DDX28 (DEAD-box helicase 28)
- DDX4 (DEAD-box helicase 4)
- DDX43 (DEAD-box helicase 43)
- DDX47 (DEAD-box helicase 47)
- DDX53 (DEAD-box helicase 53)
- DDX55 (DEAD-box helicase 55)
- DHX36 (DEAH-box helicase 36)
- DHX8 (DEAH-box helicase 8)
- DHX9 (DExH-box helicase 9)
- LOC695050 (eukaryotic initiation factor 4A-I)
- MTREX (Mtr4 exosome RNA helicase)
- SKIC2 (SKI2 subunit of superkiller complex)
- UPF1 (UPF1 RNA helicase and ATPase)

Genes annotated directly: enables, IEA (32):
- SUPV3L1 (Suv3 like RNA helicase)
- DDX39A (DExD-box helicase 39A)
- KIFBP (kinesin family binding protein)
- DHX15 (DEAH-box helicase 15)
- DHX16 (DEAH-box helicase 16)
- AQR (aquarius intron-binding spliceosomal factor)
- DHX29 (DExH-box helicase 29)
- DHX40 (DEAH-box helicase 40)
- DDX5 (DEAD-box helicase 5)
- KCNH7 (potassium voltage-gated channel subfamily H member 7)
- HELZ (helicase with zinc finger)
- FANCM (FA complementation group M)
- YTHDC2 (YTH N6-methyladenosine RNA binding protein C2)
- DHX33 (DEAH-box helicase 33)
- DHX34 (DExH-box helicase 34)
- DDX60 (DExD/H-box helicase 60)
- TDRD12 (tudor domain containing 12)
- DDX23 (DEAD-box helicase 23)
- TDRD9 (tudor domain containing 9)
- DDX60L (DExD/H-box 60 like)
- DDX21 (DExD-box helicase 21)
- DDX56 (DEAD-box helicase 56)
- DHX58 (DExH-box helicase 58)
- DHX57 (DExH-box helicase 57)
- DHX35 (DEAH-box helicase 35)
- IFIH1 (interferon induced with helicase C domain 1)
- RIGI (RNA sensor RIG-I)
- DDX17 (DEAD-box helicase 17)
- DHX32 (DEAH-box helicase 32 (putative))
- DDX19A (DEAD-box helicase 19A)
- DHX38 (DEAH-box helicase 38)
- DDX6 (DEAD-box helicase 6)

Further genes annotated to more specific terms (4):
IGHMBP2, MOV10, HELZ2, MOV10L1

Identifier: GO:0003724
Synonyms: ATP-dependent RNA helicase activity
Parent terms: is a helicase activity; is a ATP-dependent activity, acting on RNA; is a catalytic activity, acting on RNA
Child terms with annotated genes: 5'-3' RNA helicase activity (4); 3'-5' RNA helicase activity (8)
